Disease: Subarachnoid Hemorrhage
Species: Homo sapiens
Database: DisGeNET, all sources
UMLS: C0038525
Class: Disease or Syndrome

Score 0.3 or more (13):
- CASP3 (caspase 3)
- EDN1 (endothelin 1)
- PPARG (peroxisome proliferator activated receptor gamma)
- NTN1 (netrin 1)
- THSD1 (thrombospondin type 1 domain containing 1)
- UNC5B (unc-5 netrin receptor B)
- EDNRB (endothelin receptor type B)
- NOS2 (nitric oxide synthase 2)
- ADORA1 (adenosine A1 receptor)
- MMP9 (matrix metallopeptidase 9)
- NOS3 (nitric oxide synthase 3)
- TLR4 (toll like receptor 4)
- TNF (tumor necrosis factor)

Score 0.1 to 0.3 (78):
- BCL2 (BCL2 apoptosis regulator)
- TNC (tenascin C)
- HMOX1 (heme oxygenase 1)
- NFE2L2 (NFE2 like bZIP transcription factor 2)
- AGER (advanced glycosylation end-product specific receptor)
- CYBB (cytochrome b-245 beta chain)
- BECN1 (beclin 1)
- CASP9 (caspase 9)
- GSK3B (glycogen synthase kinase 3 beta)
- ICAM1 (intercellular adhesion molecule 1)
- STAT3 (signal transducer and activator of transcription 3)
- ABCC8 (ATP binding cassette subfamily C member 8)
- TRPM4 (transient receptor potential cation channel subfamily M member 4)
- NGB (neuroglobin)
- MMP2 (matrix metallopeptidase 2)
- TJP1 (tight junction protein 1)
- BNIP3 (BCL2 interacting protein 3)
- C3 (complement C3)
- NQO1 (NAD(P)H quinone dehydrogenase 1)
- ESR1 (estrogen receptor 1)
- GLI1 (GLI family zinc finger 1)
- CXCL1 (C-X-C motif chemokine ligand 1)
- HIF1A (hypoxia inducible factor 1 subunit alpha)
- HSPD1 (heat shock protein family D (Hsp60) member 1)
- HTR1B (5-hydroxytryptamine receptor 1B)
- KCNJ10 (potassium inwardly rectifying channel subfamily J member 10)
- MMP13 (matrix metallopeptidase 13)
- NTRK2 (neurotrophic receptor tyrosine kinase 2)
- PRKN (parkin RBR E3 ubiquitin protein ligase)
- PTCH1 (patched 1)
- CCL20 (C-C motif chemokine ligand 20)
- SHH (sonic hedgehog signaling molecule)
- TACR1 (tachykinin receptor 1)
- NLK (nemo like kinase)
- HCN1 (hyperpolarization activated cyclic nucleotide gated potassium channel 1)
- ELN (elastin)
- ENG (endoglin)
- ITGB3 (integrin subunit beta 3)
- COL3A1 (collagen type III alpha 1 chain)
- MYLK (myosin light chain kinase)
- ACTA2 (actin alpha 2, smooth muscle)
- ACVRL1 (activin A receptor like type 1)
- APOE (apolipoprotein E)
- CRP (C-reactive protein)
- CSF2 (colony stimulating factor 2)
- F10 (coagulation factor X)
- FBN1 (fibrillin 1)
- FOXE3 (forkhead box E3)
- GDF2 (growth differentiation factor 2)
- GP1BA (glycoprotein Ib platelet subunit alpha)
- GP1BB (glycoprotein Ib platelet subunit beta)
- HMGB1 (high mobility group box 1)
- HP (haptoglobin)
- IL6 (interleukin 6)
- ITGA2 (integrin subunit alpha 2)
- ITGA2B (integrin subunit alpha 2b)
- LAMC2 (laminin subunit gamma 2)
- LOX (lysyl oxidase)
- SMAD3 (SMAD family member 3)
- SMAD4 (SMAD family member 4)
- MAT2A (methionine adenosyltransferase 2A)
- MYH11 (myosin heavy chain 11)
- PIK3CA (phosphatidylinositol-4,5-bisphosphate 3-kinase catalytic subunit alpha)
- PIK3CB (phosphatidylinositol-4,5-bisphosphate 3-kinase catalytic subunit beta)
- PIK3CD (phosphatidylinositol-4,5-bisphosphate 3-kinase catalytic subunit delta)
- PIK3CG (phosphatidylinositol-4,5-bisphosphate 3-kinase catalytic subunit gamma)
- PRKG1 (protein kinase cGMP-dependent 1)
- ACSM3 (acyl-CoA synthetase medium chain family member 3)
- TGFB2 (transforming growth factor beta 2)
- TGFB3 (transforming growth factor beta 3)
- TGFBR1 (transforming growth factor beta receptor 1)
- TGFBR2 (transforming growth factor beta receptor 2)
- TGFBR3 (transforming growth factor beta receptor 3)
- MFAP5 (microfibril associated protein 5)
- DOCK8 (dedicator of cytokinesis 8)
- ANGPTL6 (angiopoietin like 6)
- NLRP3 (NLR family pyrin domain containing 3)
- CD109 (CD109 molecule)

Score below 0.1, mostly text-mined (410):
IL1B MAPK1 SIRT1 ALB BDNF ACE COL4A2 MPO SPP1 AQP4 MAPK14 EPHB2 MAPK8 VEGFA CEBPZ POSTN RIPK3 CALCA F3 GABPA IL1A IL10 JAK2 LGALS3 MST1
S100B SOD1 TP53 TXNIP ADAMTS13 MPRIP XYLT2 OR10A4 SERPINA3 AGTR1 AKT1 AVP CBS CRK EPO GFAP GCLC GRM1 MIF MYD88 SERPINE1 PDGFRB REN RYR1 S100A12
SOD2 UGCG VCAM1 VWF AIMP2 RIPK1 APLN GRAP2 DNM1L AHSA1 SIRT3 RNF19A POLDIP2 TREM1 ABO AGT AIF1 AQP1 ATF4 CASP1 CRMP1 CTNNB1 CX3CR1 DAPK3 DDIT3
SARDH EGFR ENO2 ERBB4 F2 PTK2B FCN1 MTOR GLP1R IL17A NEFL NPY P2RX7 PCSK1 PKD1 PRKAA1 PRKAA2 PRKAB1 MAP2K1 MOK SDHB SORD TBL1X TMBIM6 CLDN5
TNFRSF1A TTR UQCRFS1 UTRN VDR DENR HSPB3 CD163 ROCK2 UTS2 RALBP1 SDS PHB2 SMUG1 DAPK2 HAMP MIR30A MIR502 C20orf181 OCLN LOC102724560 ABCA1 ADM ADRB1 ADRB2
APLNR AKT2 ALDH2 ALOX15 ANGPT1 ANXA7 BIRC2 XIAP APP BGN TSPO C5 C5AR1 CAST CASP8 CD36 CD38 CD44 CD68 CEBPA CHRM3 CLU CLDN3 CRY2 CRYGD
CCN2 CTSG CYP3A4 DBH DBP ECI1 DCX DECR1 HBEGF E2F1 S1PR1 EDNRA EGF EGR1 EPHA4 ERN1 F2R FCGR3A FCGR3B FDPS FES FGF2 FGF13 FGFR1 FGFR3
FOXO3 FPR2 NR5A2 GAP43 KAT2A GJA1 GLS GPER1 GPT GRIA1 GRIN2B CXCL3 NRG1 HLA-A HPX HSPA4 HSPA5 HSPB1 HSPB2 HSP90AA1 IFNA1 IFNA13 IGF1 CCN1 IL1RN
IL6R IL7 CXCL8 IL18 CXCL10 IRAK1 ITPR3 LAMP1 LCN2 LIMK1 LRPAP1 MAP2 MARS1 MAS1 MBP MC1R SMCP MEFV MAP3K5 MET CXCL9 MMP1 MMP3 MMP7 MMP10
MMP12 MNT MPG MRC1 MSR1 MTHFR MYC NEFH NOTCH1 NPPB NUCB2 OCA2 OLR1 PRDX1 PCMT1 PDE4A PLA2G1B PLA2G2A PLAT PLCD1 PLXNB1 PRRX1 PTPA MAPK3 MAP2K7
MASP1 PTEN PTGER4 PTGS1 PTGS2 PTK2 RAP1A RELA TRIM27 BRD2 RNPEP ROCK1 ROS1 S100A1 CCL2 CCL13 SELP SELENOP SHBG SLC2A1 SLC9A1 SPTAN1 SSRP1 SYN1 SYT1
MAP3K7 TAT PRDX2 TFPI TH THBD TIMP1 TIMP3 TLR2 TLR3 TM7SF2 TNNI3 NR2C2 TRAF2 TRAF6 TRH UCP2 UCP3 VASP VIP VTN WNT1 ZFP36 ZMYM2 SLC30A3
MAP3K12 CXCR4 MANF PLA2G7 ST8SIA2 PLA2G6 FCN3 PEA15 S1PR4 MBTPS1 TNFSF12 DLK1 SELENBP1 HAP1 RPS6KA5 KLF4 ADIPOQ ATG5 CLOCK HDAC4 PCLAF KEAP1 SRA1 SLC25A15 NET1
APBB3 IRF9 YAP1 ERLIN1 MASP2 HPSE ATF6 KDM6B MAPK8IP3 TARDBP PANX1 NGEF APPL1 CLEC4E INTU RABGEF1 SGSM3 SETD2 NOX4 TLR7 NRN1 PRRX2 SIRT6 TERF2IP CCHCR1
DDIT4 PDP1 MOCOS AGGF1 PPP6R3 MEG3 ZC4H2 PELI1 MRS2 ACE2 RXFP1 SOX17 GORASP1 PINK1 WNK1 WNK2 MAPKAP1 MMEL1 RIOX1 PPP1R2C ITM2C TRAPPC9 RAB34 SLA2 POLDIP3
ZGPAT RIOX2 IL33 NEXN HSPB6 ROMO1 LYPD4 GPBAR1 MLKL COPD BTBD8 SCARA5 TSPAN33 CPP MIR132 MIR143 MIR145 MIR15A MIR183 MIR206 MIR21 MIR22 MIR221 MIR24-1 MIR324
ECSCR MIR532 MIR630 CCR2 MIR675 H3P36 MIR1297 MIR4793 RN7SL263P LINC02605
